Natural Killer Cell Decidua Human
Homo sapiens, Enrichr library CellMarker 2024

Set type: marker genes of a cell type
Resource: http://bio-bigdata.hrbmu.edu.cn/CellMarker/

Genes (12):
- CHST12 (carbohydrate sulfotransferase 12)
- CTSW (cathepsin W)
- GNLY (granulysin)
- GZMB (granzyme B)
- IL2RB (interleukin 2 receptor subunit beta)
- KIR2DL1 (killer cell immunoglobulin like receptor, two Ig domains and long cytoplasmic tail 1)
- KLRC1 (killer cell lectin like receptor C1)
- TESC (tescalcin)
- TMIGD2 (transmembrane and immunoglobulin domain containing 2)
- TNFRSF18 (TNF receptor superfamily member 18)
- XCL1 (X-C motif chemokine ligand 1)
- XCL2 (X-C motif chemokine ligand 2)
